clofibrate
Homo sapiens, DSigDB

Evidence: PubChem bioassay activity

Targets (3):
- CYP1A2 (cytochrome P450 family 1 subfamily A member 2)
- CYP3A4 (cytochrome P450 family 3 subfamily A member 4): Potency 10.0 uM
- ESR1 (estrogen receptor 1): Potency 26.6032 uM
